microRNA set: striated muscle cell differentiation
Species: Homo sapiens
Database: miEAA, miRPathDB GO Biological process mature

microRNAs (46):
hsa-miR-675-5p, hsa-miR-143-3p, hsa-miR-339-3p, hsa-miR-331-3p, hsa-miR-144-3p, hsa-miR-148a-3p, hsa-miR-29c-3p, hsa-miR-138-5p, hsa-miR-199a-5p, hsa-miR-451a, hsa-miR-152-3p, hsa-miR-200a-3p, hsa-miR-6761-3p, hsa-miR-130a-3p, hsa-miR-140-5p, hsa-miR-29b-3p, hsa-miR-486-3p, hsa-miR-19b-3p, hsa-miR-185-5p, hsa-miR-133a-3p, hsa-miR-205-5p, hsa-miR-429, hsa-miR-29a-3p, hsa-miR-574-3p, hsa-miR-96-5p,
hsa-miR-34a-5p, hsa-miR-149-5p, hsa-miR-19a-3p, hsa-miR-101-3p, hsa-miR-200b-3p, hsa-miR-206, hsa-let-7c-3p, hsa-miR-130b-3p, hsa-miR-9-5p, hsa-miR-184, hsa-miR-4727-3p, hsa-miR-128-1-5p, hsa-miR-34c-5p, hsa-miR-145-5p, hsa-miR-9-3p, hsa-miR-200c-3p, hsa-miR-126-3p, hsa-miR-22-3p, hsa-miR-1-3p, hsa-miR-625-3p, hsa-miR-125a-5p
